# GO0044237 cellular metabolic process

Organism: Mus musculus
Source: miEAA, miRWalk GO mature

microRNAs (2):
- mmu-miR-124-3p
- mmu-miR-7b-5p
